nucleus organization
Homo sapiens, Gene Ontology annotations

A process that is carried out at the cellular level which results in the assembly, arrangement of constituent parts, or disassembly of the nucleus.

Identifier: GO:0006997
Synonyms: nuclear organisation; nuclear organization
Parent terms: is a organelle organization
Child terms with annotated genes: karyogamy (1); nuclear envelope organization (54); nuclear pore organization (15); nucleolus organization (11); spermatid nucleus differentiation (20); spermatid nucleus elongation (2); nuclear body organization (16); female pronucleus assembly (1); male pronucleus assembly (2); nuclear matrix organization (3); nuclear pore localization (5)
Aspect: biological process
Evidence codes: IBA biological aspect of ancestor; IEA electronic annotation; IMP mutant phenotype; ISS sequence or structural similarity; NAS non-traceable author statement; TAS traceable author statement

Genes annotated directly (22):
- IRAG2 (inositol 1,4,5-triphosphate receptor associated 2): involved in, ISS
- PLEC (plectin): involved in, IEA
- CHMP4B (charged multivesicular body protein 4B): involved in, IMP PMID:20616062
- BIN1 (bridging integrator 1): involved in, IMP PMID:26506308
- ATXN7 (ataxin 7): involved in, TAS PMID:10441328
- CHMP2A (charged multivesicular body protein 2A): involved in, IMP PMID:20616062
- CHMP5 (charged multivesicular body protein 5): involved in, IMP PMID:20616062
- VPS4B (vacuolar protein sorting 4 homolog B): involved in, IMP PMID:20616062; NAS PMID:20616062; IEA
- WDR73 (WD repeat domain 73): involved in, IMP PMID:25466283
- CHMP7 (charged multivesicular body protein 7): involved in, IMP PMID:20616062
- SYNE1 (spectrin repeat containing nuclear envelope protein 1): involved in, NAS PMID:11792814
- PITPNB (phosphatidylinositol transfer protein beta): involved in, TAS PMID:22822086
- CHMP2B (charged multivesicular body protein 2B): involved in, IMP PMID:20616062
- NUMA1 (nuclear mitotic apparatus protein 1): involved in, TAS PMID:1541630
- VPS4A (vacuolar protein sorting 4 homolog A): involved in, IMP PMID:20616062; NAS PMID:20616062; IEA
- CHMP6 (charged multivesicular body protein 6): involved in, IMP PMID:20616062
- PRM2 (protamine 2): involved in, IBA
- CHMP4A (charged multivesicular body protein 4A): involved in, IMP PMID:20616062
- CHMP1A (charged multivesicular body protein 1A): involved in, IMP PMID:20616062
- CHMP3 (charged multivesicular body protein 3): involved in, IMP PMID:20616062
- CHMP4C (charged multivesicular body protein 4C): involved in, IMP PMID:20616062
- CHMP1B (charged multivesicular body protein 1B): involved in, IMP PMID:20616062

Shown not to apply (3):
- CEP55 (centrosomal protein 55): involved in, IMP PMID:20616062
- CHMP3 : involved in, IMP PMID:20616062
- PDCD6IP (programmed cell death 6 interacting protein): involved in, IMP PMID:20616062

Complexes and other annotated entities (2):
- ESCRT-III complex: involved in, IMP PMID:20616062
- VPS4A/B complex: involved in, NAS PMID:20616062

Further genes annotated to more specific terms (103):
- AFF2 (ALF transcription elongation factor 2)
- PRKCA (protein kinase C alpha)
- AHCTF1 (AT-hook containing transcription factor 1)
- RTN4 (reticulon 4)
- NDC1 (NDC1 transmembrane nucleoporin)
- WEE2 (WEE2 oocyte meiosis inhibiting kinase)
- SIRT1 (sirtuin 1)
- ANKLE2 (ankyrin repeat and LEM domain containing 2)
- REEP4 (receptor accessory protein 4)
- USP50 (ubiquitin specific peptidase 50)
- DMPK (DM1 protein kinase)
- USPL1 (ubiquitin specific peptidase like 1)
- TMEM201 (transmembrane protein 201)
- GPER1 (G protein-coupled estrogen receptor 1)
- LMNB1 (lamin B1)
- CDKN2A (cyclin dependent kinase inhibitor 2A)
- USP36 (ubiquitin specific peptidase 36)
- PLK1 (polo like kinase 1)
- SUMO1P1 (SUMO1 pseudogene 1)
- ZMPSTE24 (zinc metallopeptidase STE24)
- RRP8 (ribosomal RNA processing 8)
- LMNB2 (lamin B2)
- FXR1 (FMR1 autosomal homolog 1)
- NEK6 (NIMA related kinase 6)
- PRKCB (protein kinase C beta)
- ETS1 (ETS proto-oncogene 1, transcription factor)
- SEH1L (SEH1 like nucleoporin)
- LMNA (lamin A/C)
- NUP153 (nucleoporin 153)
- RNF8 (ring finger protein 8)
- NEMP1 (nuclear envelope integral membrane protein 1)
- NUP54 (nucleoporin 54)
- RCC1 (regulator of chromosome condensation 1)
- DDX11 (DEAD/H-box helicase 11)
- CHD5 (chromodomain helicase DNA binding protein 5)
- TOR1B (torsin family 1 member B)
- SMARCA5 (SNF2 related chromatin remodeling ATPase 5)
- H1-7 (H1.7 linker histone)
- DYRK3 (dual specificity tyrosine phosphorylation regulated kinase 3)
- SUV39H1 (SUV39H1 histone lysine methyltransferase)
- H2BC1 (H2B clustered histone 1)
- BRDT (bromodomain testis associated)
- PIWIL1 (piwi like RNA-mediated gene silencing 1)
- NUP98 (nucleoporin 98 and 96 precursor)
- BAZ2A (bromodomain adjacent to zinc finger domain 2A)
- SPAST (spastin)
- PSME4 (proteasome activator subunit 4)
- NUP205 (nucleoporin 205)
- AGFG1 (ArfGAP with FG repeats 1)
- EMD (emerin)
- BROX (BRO1 domain and CAAX motif containing)
- NUP107 (nucleoporin 107)
- DES (desmin)
- PRM1 (protamine 1)
- TARDBP (TAR DNA binding protein)
- WRAP53 (WD repeat containing antisense to TP53)
- ATR (ATR checkpoint kinase)
- CCER1 (coiled-coil glutamate rich protein 1)
- PML (PML nuclear body scaffold)
- EPC1 (enhancer of polycomb 1)
- SRPK1 (SRSF protein kinase 1)
- LEMD2 (LEM domain nuclear envelope protein 2)
- SYCP3 (synaptonemal complex protein 3)
- TSSK6 (testis specific serine kinase 6)
- AGFG2 (ArfGAP with FG repeats 2)
- CTDNEP1 (CTD nuclear envelope phosphatase 1)
- NEAT1 (nuclear paraspeckle assembly transcript 1)
- TOR1A (torsin family 1 member A)
- KAT5 (lysine acetyltransferase 5)
- SUN1 (Sad1 and UNC84 domain containing 1)
- HIPK2 (homeodomain interacting protein kinase 2)
- SUN2 (Sad1 and UNC84 domain containing 2)
- SERBP1 (SERPINE1 mRNA binding protein 1)
- BANF1 (barrier to autointegration nuclear assembly factor 1)
- NUP35 (nucleoporin 35)
- VRK1 (VRK serine/threonine kinase 1)
- TNP2 (transition protein 2)
- SELENOF (selenoprotein F)
- CHMP4BP1 (charged multivesicular body protein 4B pseudogene 1)
- RPS19 (ribosomal protein S19)
- PADI4 (peptidyl arginine deiminase 4)
- REEP3 (receptor accessory protein 3)
- NUP133 (nucleoporin 133)
- SIRT2 (sirtuin 2)
- TMEM170A (transmembrane protein 170A)
- AKAP8L (A-kinase anchoring protein 8 like)
- UBE2I (ubiquitin conjugating enzyme E2 I)
- DCTN1 (dynactin subunit 1)
- HABP4 (hyaluronan binding protein 4)
- CDK1 (cyclin dependent kinase 1)
- LPIN1 (lipin 1)
- TPR (translocated promoter region, nuclear basket protein)
- ACTR6 (actin related protein 6)
- NUP155 (nucleoporin 155)
- BEND3 (BEN domain containing 3)
- SRPK2 (SRSF protein kinase 2)
- TOR1AIP1 (torsin 1A interacting protein 1)
- PYGO1 (pygopus family PHD finger 1)
- TMEM43 (transmembrane protein 43)
- WBP2NL (WBP2 N-terminal like)
- NUP93 (nucleoporin 93)
- ZPR1 (ZPR1 zinc finger)
- TNP1 (transition protein 1)
